Organism: Homo sapiens
Source: Enrichr library Rummagene signatures
Set type: gene sets mined from supplementary tables of open-access papers
Resource: https://rummagene.com/

Labelled down (19):
CD69, CCR7, APOBEC3G, TNFAIP8, AUTS2, IFNG, RPL27A, PDCD1, GZMK, APOBEC3H, CCL4L1, FOS, GNG2, CCL4, APOBEC3B, TAGAP, APOBEC3D, APOBEC3F, CCL4L2

Gene list: PMC9589005-mmc2.xlsx-DP DN 12-Unnamed 0
Study: PMC9589005
